# 17076897-TableS3

Organism: Homo sapiens
Source: Harmonizome dataset GeneSigDB Published Gene Signatures
Set type: PubMedID
Association: gene-PubMedID associations by PubMedID of publication reporting gene signature
Measurement: association by data aggregation

Genes (40):
ABCC5, ATAD2, BIRC5, BUB1B, CCNE2, CDCA8, CDKN3, CFDP1, DHCR7, E2F1, ELOC, ESPL1, EZH2, FUT9, KIF20A, KIF23, LMNB1, MACROH2A1, MAD2L1, MELK, MYBL2, PCLAF, PPARA, PRAME, PSMD7,
PTTG1, RACGAP1, RAD54L, SIN3B, SLCO1B1, SPAG5, SQLE, TFAP2B, TGFBR3, TIMELESS, UBE2C, WSB2, XPOT, ZMYND11, ZWINT

Study: PMID:17076897
Link: http://genesigdb.org/genesigdb/signaturedetail.jsp?signatureId=17076897-TableS3
